Relations of Homo sapiens MALT1 in curated interaction databases, through Pathway Commons

MALT1 interacts with APEX1 (BioGRID) [PMID 28986522]; ATXN3 (IntAct/BioGRID) [PMID 29111377, 32814053]; BAG6 (IntAct) [PMID 32814053]; BCL10 (BIND/IntAct/DIP/BioGRID/HPRD) [PMID 11090634, 11262391, 14695475, 15122200, 15541657, 17189706 and 27 more]; BIRC3 (IntAct) [PMID 27070702]; BRD1 (BioGRID) [PMID 31753913]; CAMK2G (BioGRID) [PMID 21513986]; CARD11 (IntAct/DIP/BioGRID) [PMID 17948050, 19118383, 22528498, 23322406, 25748427, 31961340 and 1 more]; CARD14 (BioGRID) [PMID 27071417, 27113748]; CARD9 (IntAct) [PMID 22267217]; CARM1 (IntAct/BioGRID) [PMID 23455924]; CASP8 (IntAct) [PMID 22267217]; CCNF (BioGRID) [PMID 36114006]; COPS5 (IntAct/BioGRID) [PMID 19444310]; CSNK1A1 (IntAct/DIP/BioGRID) [PMID 19118383, 20551178, 25088585]; CTAG2 (BioGRID) [PMID 33961781]; CUL3 (BioGRID) [PMID 35563538]; CYLD (BioGRID) [PMID 33329596]; DAB2 (BioGRID) [PMID 22323290]; DIABLO (BioGRID) [PMID 19234489]; DMWD (IntAct) [PMID 32814053]; DNM2 (IntAct) [PMID 32814053]; FEM1A (IntAct/BioGRID) [PMID 32296183]; FEM1C (IntAct/BioGRID) [PMID 32296183]; FNDC11 (BioGRID) [PMID 33961781].
MALT1 interacts with GPS1 (IntAct/BioGRID) [PMID 19444310]; GRK2 (BioGRID) [PMID 31961340]; GRN (IntAct) [PMID 32814053]; HECTD3 (BioGRID) [PMID 23358872]; HECTD4 (BioGRID) [PMID 36527595]; HNRNPL (BioGRID) [PMID 28611215]; HSPB1 (IntAct) [PMID 32814053]; IKBKB (IntAct/DIP/BioGRID) [PMID 19118383]; IKBKG (IntAct/BioGRID) [PMID 17948050, 18931663, 19494296, 25748427, 27070702]; KDM1A (IntAct/BioGRID) [PMID 23455924]; KIF1B (IntAct) [PMID 32814053]; KIF23 (BioGRID) [PMID 31586073]; KLF11 (IntAct) [PMID 32814053]; LAGE3 (BioGRID) [PMID 33961781]; LRRC73 (BioGRID) [PMID 33961781]; MAP3K7 (IntAct/BioGRID) [PMID 17948050, 25748427]; NFKBIA (BioGRID) [PMID 20551178]; NPM1 (BioGRID) [PMID 34079125]; OTULIN (BioGRID) [PMID 33329596]; PHYH (IntAct) [PMID 32814053]; PLEKHA4 (BioGRID) [PMID 31091453]; PRKCD (IntAct/BioGRID) [PMID 22528498]; PRKCQ (IntAct/BioGRID) [PMID 17363905]; PRKCSH (BioGRID) [PMID 33961781]; PRMT6 (IntAct/BioGRID) [PMID 23455924].
MALT1 interacts with PRPS1 (IntAct) [PMID 32814053]; PYCARD (IntAct) [PMID 22267217]; QKI (IntAct) [PMID 31774199]; RARA (BioGRID) [PMID 34079125]; RBCK1 (BioGRID) [PMID 26525107, 33329596]; RELB (BioGRID) [PMID 21873235, 31961340]; RNF31 (BioGRID) [PMID 24491438, 33329596]; S100A6 (BioGRID) [PMID 33961781]; SCGN (BioGRID) [PMID 33961781]; SHARPIN (IntAct/BioGRID) [PMID 27070702, 33329596]; SMAD4 (BioGRID) [PMID 31932471]; SPRED1 (IntAct) [PMID 32814053]; SQSTM1 (IntAct/BioGRID/HPRD) [PMID 16874300, 35850054]; STUB1 (BioGRID) [PMID 23322406]; SUV39H1 (IntAct/BioGRID) [PMID 23455924]; TAB2 (IntAct/BioGRID) [PMID 17948050, 25748427]; THTPA (BioGRID) [PMID 33961781]; TNFAIP3 (BioGRID) [PMID 24491438]; TRAF2 (BIND/BioGRID/HPRD) [PMID 15125833, 19234489]; TRAF3 (IntAct) [PMID 19917778]; TRAF6 (BIND/IntAct/BioGRID/HPRD) [PMID 15125833, 17948050, 19234489, 22528498, 23264041, 25569716 and 1 more]; TRIB1 (IntAct/BioGRID) [PMID 28514442, 33961781]; TRIM67 (BioGRID) [PMID 36215168]; UBB (BIND) [PMID 14695475]; UBC (IntAct/BioGRID) [PMID 17948050, 31980531].
MALT1 interacts with UBE2G2 (IntAct/BioGRID) [PMID 17353931]; UBE2N (BioGRID) [PMID 14695475]; UBE2V2 (BioGRID) [PMID 14695475]; USP2 (BioGRID) [PMID 23264041, 28052131]; USP9X (BioGRID) [PMID 23690623]; VBP1 (BioGRID) [PMID 33961781]; VHL (IntAct) [PMID 17353931]; WFS1 (IntAct) [PMID 32814053]; XPO1 (BioGRID) [PMID 26673895].
MALT1 is in a complex with BCL10 (CORUM) [PMID 15125833, 15746428, 17098202, 17478723]; CARD11 (CORUM) [PMID 17098202, 17478723]; CASP8 (CORUM) [PMID 15746428]; CHUK (CORUM) [PMID 15746428]; FADD (CORUM) [PMID 15746428]; FYB1 (CORUM) [PMID 17478723]; IKBKB (CORUM) [PMID 15746428]; TAB2 (CORUM) [PMID 15125833]; TRAF2 (CORUM) [PMID 15125833]; TRAF6 (CORUM) [PMID 15125833, 17098202]; UBE2V1 (CORUM) [PMID 15125833].